protein adenylylation (GO:0018117)
Homo sapiens, miEAA, GO Annotations indirect mature

microRNAs (62):
- hsa-miR-106a-5p
- hsa-miR-106b-5p
- hsa-miR-1283
- hsa-miR-142-3p
- hsa-miR-143-5p
- hsa-miR-17-5p
- hsa-miR-187-5p
- hsa-miR-199a-3p
- hsa-miR-199b-3p
- hsa-miR-20a-5p
- hsa-miR-20b-5p
- hsa-miR-219a-1-3p
- hsa-miR-221-3p
- hsa-miR-222-3p
- hsa-miR-26b-5p
- hsa-miR-3129-5p
- hsa-miR-3152-3p
- hsa-miR-3176
- hsa-miR-3190-3p
- hsa-miR-3190-5p
- hsa-miR-335-5p
- hsa-miR-34a-5p
- hsa-miR-34c-5p
- hsa-miR-3616-5p
- hsa-miR-3646
- hsa-miR-3692-5p
- hsa-miR-3913-3p
- hsa-miR-3922-3p
- hsa-miR-4255
- hsa-miR-4426
- hsa-miR-449a
- hsa-miR-449b-5p
- hsa-miR-4517
- hsa-miR-4647
- hsa-miR-4662b
- hsa-miR-4668-5p
- hsa-miR-4682
- hsa-miR-4738-3p
- hsa-miR-4795-5p
- hsa-miR-508-5p
- hsa-miR-5089-3p
- hsa-miR-519a-3p
- hsa-miR-519b-3p
- hsa-miR-519c-3p
- hsa-miR-519d-3p
- hsa-miR-520g-3p
- hsa-miR-520h
- hsa-miR-526b-3p
- hsa-miR-548ao-3p
- hsa-miR-548au-3p
- hsa-miR-548v
- hsa-miR-5580-5p
- hsa-miR-562
- hsa-miR-571
- hsa-miR-573
- hsa-miR-595
- hsa-miR-603
- hsa-miR-6077
- hsa-miR-6735-3p
- hsa-miR-7-5p
- hsa-miR-888-3p
- hsa-miR-93-5p
